Organism: Homo sapiens
Source: Enrichr library Jensen DISEASES Experimental 2025
Set type: genes associated with a disease
Resource: http://diseases.jensenlab.org/

Genes (16):
SYNE1, KCTD1, ARHGAP28, MAML2, RAB3GAP1, LAMA1, KLF12, BAZ2B, ZRANB3, ESR1, GRIA1, ACYP2, CCDC170, ZNF385B, ZNF365, WDSUB1

Gene list: CONGESTIVE HEART FAILURE
